P-TEFb complex (GO:0070691)
Mus musculus, miEAA, GO Annotations indirect mature

microRNAs (4):
mmu-miR-22-3p, mmu-miR-3473c, mmu-miR-1a-3p, mmu-miR-883a-5p
